# glucose-6-phosphate isomerase activity

Organism: Caenorhabditis elegans
Source: Gene Ontology annotations
Aspect: molecular function
Evidence codes: IBA biological aspect of ancestor; IEA electronic annotation

Catalysis of the reaction: alpha-D-glucose 6-phosphate = beta-D-fructose 6-phosphate.

Genes annotated directly (1):
- gpi-1 (Glucose-6-phosphate isomerase): enables, IEA; IBA

Identifier: GO:0004347
Parent terms: is a intramolecular oxidoreductase activity, interconverting aldoses and ketoses
